xylometazoline
Homo sapiens, Harmonizome dataset CTD Gene-Chemical Interactions

Link: http://ctdbase.org/detail.go?type=chem&acc=C009695
Set type: chemical
Association: gene-chemical associations by manual literature curation
Measurement: association by literature curation

Genes (7):
ADRA1A, ADRA1B, ADRA1D, ADRA2A, ADRA2B, ADRA2C, SLC22A2
